Organism: Homo sapiens
Source: LncTarD

Negatively regulated targets (1):
- SNAI2 (snail family transcriptional repressor 2): Hepatocellular carcinoma, ceRNA(miR-645), epithelial to mesenchymal transition(+); PMID 27597739

Regulator (lncRNA or gene): lncRNA-Unigene56159
